Organism: Drosophila melanogaster
Source: ChIP-Atlas target genes
Method: ChIP-seq peaks within 1 kb of the transcription start site, averaged over public experiments; at most 1,000 genes are listed

Genes ranked by mean peak score (232):
ORY, Hr78, His4:CG33909, His4:CG33905, His4:CG33903, His4:CG33901, His4:CG33889, His4:CG33887, His4:CG33885, His4:CG33883, His4:CG31611, His3:CG33866, His3:CG33863, His3:CG33860, His3:CG33857, His3:CG33854, His3:CG33851, His3:CG33848, His3:CG33845, His3:CG33842, His3:CG33839, His3:CG33836, His3:CG33833, His3:CG33830, His3:CG33827,
His3:CG33824, His3:CG33821, His3:CG33818, His3:CG33815, His3:CG33812, His3:CG33809, His3:CG33806, His3:CG33803, His3:CG31613, His2B:CG33904, His2B:CG33898, His2B:CG33896, His2B:CG33894, His2B:CG33892, His2B:CG33890, His2B:CG33868, CG18063, CG12679, Gnpnat, CG17698, His2B:CG33910, His2B:CG33908, His2B:CG33906, His2B:CG33902, His2B:CG33900,
His2B:CG33888, His2B:CG33886, His2B:CG33884, His2B:CG33880, His2B:CG33878, His2B:CG33870, His2B:CG17949, His2A:CG33829, His2A:CG33826, His2A:CG33823, His2A:CG33820, His2A:CG33817, His2A:CG33814, His2A:CG33808, His2A:CG31618, His2A:CG33865, His2A:CG33862, His2A:CG33850, His2A:CG33847, His2A:CG33844, His2A:CG33841, His2A:CG33838, His2A:CG33835, His2A:CG33832, Pp1-Y1,
TyrR, His4:CG33899, His4:CG33897, His4:CG33895, His4:CG33893, His4:CG33891, His2B:CG33882, His2B:CG33876, His2B:CG33874, His2B:CG33872, Lime, peo, His4:CG33869, His4:CG33881, His4:CG33879, His4:CG33877, His4:CG33875, His4:CG33873, His4:CG33871, CG43711, SK, kek4, beat-IIa, MFS9, aqrs,
CG18754, CG9281, CG15601, His4:CG33907, His1:CG33864, His1:CG33849, His1:CG33846, His1:CG33843, His1:CG33840, His1:CG33837, His1:CG33801, CG33170, CG32073, Parp1, CG12885, CG3638, Bin1, TM4SF, fne, Muc26B, pHCl-1, stx, ras, cib, CG12061,
CG14837, ro, T48, CG42514, inv, His2A:CG33859, His2A:CG33856, His2A:CG33853, Ggt-1, CG33640, ctrip, wun2, wun, fdl, SteXh:CG42398, speck, CG42249, CG12680, His1:CG33813, His1:CG31617, CG42336, CG17493, bol, fab1, CG33981,
Ccz1, CG33500, Mgstl, CG32814, CG3021, CG11638, Sgs3, CG7512, Obp18a, CG33946, Acsf2, term, GstS1, Cyp6a14, Gas8, lilli, glec, NTPase, IP3K1, CG43271, CG32444, nebu, Hsp26, Est-Q, sdt,
numb, mael, RpS28-like, CG17646, CG13739, Papss, alphaTub84B, Tailor, Snoo, Psc, Jheh2, Pde1c, CG6295, eIF3g1, Ste:CG33247, Ste:CG33237, jar, Sarm, Pgk, Bacc, CG9896, Svil, Pdcd4, CG17574, CG12446,
udd, Cul4, sl, Hsp60D, CG18545, CG7231, Ptp10D, CG8777, Ctu1, hoip, Thor, Pka-C1, LpR2, Gdh, Dhpr, Mitf, spir, Ste12DOR, RhoU, Pka-R2, Naxe, Gdap2, CG12128, PolQ, Atpalpha,
beta-Man, Mrp5, Cyp309a1, aqz, CG44666, ush, Trf2

Factor: cuff (cutoff)
